TMEFF2 (Homo sapiens): relations recorded in curated interaction databases

TMEFF2 interacts with AGO2 (BioGRID) [PMID 19167051]; CASP6 (IntAct) [PMID 32814053]; DRD2 (IntAct/BioGRID) [PMID 28298427]; HNRNPL (BioGRID) [PMID 28611215]; HSF2BP (IntAct/BioGRID) [PMID 32296183]; HTR4 (IntAct/BioGRID) [PMID 28298427]; NBPF19 (BioGRID) [PMID 32296183]; NOTCH2NLA (BioGRID) [PMID 32296183]; NOTCH2NLC (IntAct) [PMID 32296183]; PRPF40A (IntAct) [PMID 32814053]; RAN (IntAct) [PMID 32814053]; RIC3 (IntAct/BioGRID) [PMID 32296183]; TMEM237 (IntAct/BioGRID) [PMID 32296183]; TRHR (IntAct/BioGRID) [PMID 32296183]; UBIAD1 (IntAct/BioGRID) [PMID 32296183]; ZDHHC15 (IntAct/BioGRID) [PMID 32296183].